immunodeficiency 32A
Homo sapiens, Alliance of Genome Resources disease annotations

A dendritic cell deficiency characterized by marked loss of CD11C-positive/CD1C dendritic cells and increased susceptibility to mycobacterial infections that has material basis in heterozygous mutation in the IRF8 gene on chromosome 16q24.1.

Identifier: DOID:0111986
Synonyms: CD11C-POSITIVE/CD1C-POSITIVE DENDRITIC CELL DEFICIENCY, AUTOSOMAL DOMINANT; IMD32A; IMMUNODEFICIENCY 32A, MYCOBACTERIOSIS, AUTOSOMAL DOMINANT; IRF8 deficiency, autosomal dominant; Mendelian susceptibility to mycobacterial diseases due to partial interferon regulatory factor 8 deficiency; Mendelian susceptibility to mycobacterial diseases due to partial IRF8 deficiency
Parent terms: is a autosomal dominant disease; is a dendritic cell deficiency
Evidence codes: IAGP association of genotype and phenotype

Associated genes (1):
- IRF8 (interferon regulatory factor 8): implicated, IAGP
